# chloride transport (GO:0006821)

Organism: Caenorhabditis elegans
Source: WormEnrichr library GO Biological Process AutoRIF Predicted zscore
Set type: genes predicted for the term from their co-expression with genes already linked to it

Genes (200):
syd-1, seb-3, egl-21, prhg-1, F10E7.9, dop-2, H10E21.5, glt-4, cdka-1, aat-5, gcy-28, DH11.5, W05F2.7, arcp-1, kvs-3, npr-2, dyn-1, ampd-1, trp-2, pde-1, eat-4, klp-4, lgc-39, rbf-1, kcnl-1,
W05H12.1, tbc-16, dlk-1, nep-21, hda-4, pkc-1, nrsn-1, T12A7.2, pghm-1, gar-1, nca-2, trk-1, clip-1, unc-1, unc-36, frm-3, unc-103, unc-104, pdfr-1, sbt-1, T28D6.4, unc-79, jph-1, C03H5.6, slo-2,
npr-28, fmil-1, unc-25, ceh-18, nhr-88, unc-43, kin-1, dyc-1, dmsr-8, scd-2, unc-13, mfsd-6, hlh-30, glr-5, mvk-1, F32B5.7, hif-1, bam-2, unc-41, rig-6, mgl-2, jip-1, jnk-1, aex-3, ida-1,
frm-8, unc-2, cha-1, nrx-1, acy-1, madd-4, ckr-2, rpy-1, glc-3, nkb-1, daf-5, mpz-1, nssp-70, C26D10.6, unc-7, gpa-7, sad-1, spv-1, cpna-5, sipa-1, tbc-8, nfki-1, tom-1, camt-1, pde-3,
gbb-1, lec-3, ccb-1, ncs-2, kin-29, nep-11, qui-1, sul-2, ilcr-1, inx-1, saeg-1, cab-1, unc-10, bug-1, cest-19, dmsr-1, exp-2, lgc-56, unc-18, lim-9, egl-10, sem-4, plc-1, F54G2.1, klu-1,
shl-1, marc-5, tpa-1, ZC581.9, amt-3, dgk-1, mec-1, rab-3, twk-2, pde-6, acy-2, unc-14, nlp-14, pde-4, zfh-2, unc-49, apt-9, lev-10, unc-16, kin-2, tag-180, gar-2, unc-58, dkf-2, nhr-1,
tax-6, VM106R.1, H11E01.3, egl-2, F21D12.3, pitp-1, unc-64, pll-1, snt-4, mca-3, gpcp-1, tyra-3, egl-8, rhgf-1, zyx-1, exc-7, unc-9, flp-1, dop-5, mig-39, unc-53, kcc-2, nep-2, rimb-1, unc-80,
lin-14, T13H5.1, nep-26, abts-3, K05F1.6, unc-77, mgl-3, F28E10.1, dgk-5, xbx-5, ncx-4, rgs-6, ptl-1, mef-2, egl-19, ncx-2, F28C1.3, gfrl-1, C34F6.10, gbb-2, ZK265.7, T28D6.5, clh-2, Y54G2A.26, rskn-2
